Organism: Homo sapiens
Source: DoRothEA, low-confidence levels D and E
Confidence scale: A (highest, curated) to E (lowest, predicted from motifs or co-expression)

Confidence E, positive mode of regulation (475):
CYB561D2, SNX17, TBC1D16, CCDC106, RRAS, RBM10, NUBP2, MCRIP1, CDC73, FYTTD1, C1orf159, B3GAT3, CFAP410, NME3, ZNF784, WDR45, SPHK2, MRPL2, NSUN5, MRPL28, C2orf81, MBD3, GLTPD2, AURKAIP1, CCDC24,
DNAJC30, ASMTL, MOSPD3, NUDT22, IL13RA1, RNASEH2C, CAPS, WIZ, TELO2, BCL7C, NELFE, TMEM222, ZDHHC24, EVI5L, REPIN1, UQCR11, PSMB4, TMEM161A, RPS19BP1, SPTLC1, NDUFB8, FAM3A, ERO1A, SLC39A13, PMPCA,
CYSRT1, RPS21, PPP1R14A, SIRT6, VPS4A, NAXE, COPS6, ITPA, BOLA1, MARCHF9, EFEMP2, FAM229A, SLC2A8, BCL2L12, PGLS, RABL6, SLC2A4RG, NAT14, MPG, B4GALT7, CUEDC2, ZNF428, PDLIM7, BICRA, DDA1,
TUSC2, IFFO1, MAP2K2, JMJD8, FBXL12, TMEM134, TSLIG3C, B9D1, IDH3B, ZNF837, CACTIN, DECR2, IDUA, MRPL55, NCBP2AS2, MICOS13, YJU2, BLTP3B, TMEM25, HMG20B, CNPY2, SURF1, NR2F6, KCNIP3, RAB11B,
PRPF31, RTL8C, MTA1, NOSIP, BABAM1, RPL13, MANBAL, MRPS21, ARL2, GPAA1, RHOT2, PPP1R12C, PRAF2, TLE5, NDUFS8, NT5DC2, UQCC3, IL17RC, ACAP2, EDF1, ATP5ME, BBLN, POLR2I, PABPN1, LTBP3,
TMEM205, ZDHHC1, ABHD17A, OCEL1, CAST, PAK2, PEX14, TRPT1, DIPK1B, FIZ1, CORO1B, ZNF467, TMOD3, RP2, SCARF2, SORBS3, LMF1, ZDHHC12, PPP6R2, FBXL15, PFDN6, KATNB1, ANAPC11, KXD1, TFPT,
ACTL10, MMP24OS, TREX2, G6PC3, RPS15, SLC48A1, HINT2, CHLSN, PTBP3, ACTR3, NUDT18, RANBP3, SHISA4, RPS16, FOXO6, COMMD4, RANGRF, DBNL, MRPS34, C8orf82, ZNF444, ZDHHC8, USF2, METRN, THAP7,
LRP3, SOD3, IKBKG, POLRMT, MCRIP2, ERI3, FASTK, UBOX5, CUEDC1, EPN1, ZNF579, SLC49A3, UQCC5, PNKP, PFN1, RHBDD3, ZNF517, NDUFAF8, ASPSCR1, LMF2, SDHAF1, RPL36, ZFPM1, MRPL23, NAT9,
DENND6B, MBD6, PLEKHF2, NME4, FAM174C, TNRC18, CRTC1, RNF220, ATOX1, PTGES2, NDUFAF3, AMDHD2, MLLT1, RAB34, TCEA2, MOGS, BACH1, HEXD, KLHL22, CIRBP, TMEM160, UBE2J2, IDH3G, INPP5K, ELOF1,
RBM42, QKI, MCRS1, MIIP, SDF4, SURF2, GADD45GIP1, PTMS, ZBTB45, CDC37, WDR13, VTA1, NPRL3, NOXA1, RING1, ZNF500, SCAND1, LAMTOR1, ZNF414, PTDSS2, POLR2L, NDUFS6, WFS1, TRAPPC12, CCR10,
GPS1, INAFM1, PCSK1N, ZNF446, ARFGAP2, EVA1B, MZF1, TMEM259, SCAF1, RTL8A, LAMP2, NDUFB10, MRPS26, OBSL1, DUS1L, QTRT1, TRAPPC5, BAX, RASL10A, C11orf68, STK11, GNAI3, WDR24, DGUOK, GFER,
SPEG, BBS5, DRAP1, TTC34, PRR22, EBF4, SSBP4, MBLAC1, FBXL8, CTDSP1, ABCD1, PRRT3, FBRS, MSRB2, SNAPC2, CCDC124, ROM1, CD2BP2, PIGQ, VPS28, PGP, ANKRD54, AZIN1, BCL10, TZMP1,
RHOF, ZNF771, C1orf122, MAP3K12, SLK, NDUFB1, CDIPT, C1orf216, MTPN, ABHD8, ZBTB21, MADCAM1, RABAC1, CISD3, TRAPPC14, RNF215, FRS3, PEX11G, PPP1R16A, NAA60, FPGS, STK16, FAM50A, GNG12, NRBP2,
OXLD1, C19orf53, EIF3G, SHARPIN, SPACA6, ATP11B, ZNHIT1, UROD, SYCE1L, CCDC183, REX1BD, FGFBP3, DPM3, DTNB, GATD1, TAF6L, GIPC1, GPR173, EMC2, BTBD2, FBRSL1, TAF10, HS1BP3, BRAT1, HSD11B1L,
CDPF1, ELOB, AP1M1, SLC25A45, SLC25A35, ENKD1, TSTD1, ARL8B, ZNF865, HYAL1, PEX16, DPP7, ATP5F1D, ZNF358, LZTR1, TMEM80, SGSH, SMARCD2, WASL, C16orf86, ARL5A, NDUFB7, CORO7, UBALD1, ZNF316,
TSPAN4, SLC27A5, STRN, PPP1R35, ANTKMT, H1-10, PET100, TRMT2A, BORCS8, PCBP4, NENF, MRPL41, LRRC14, ADISSP, PIN1, PYCR2, B3GALT6, ANKRD39, ZNF524, RHBDD2, ABHD14A, ACTR1B, NICOL1, URGCP, PDCD6,
YES1, FBXL9P, GNPTG, METTL26, TCTA, PLPPR2, CCDC85B, TSR3, PMF1, YJU2B, MXD4, EMILIN1, TMEM129, NAA10, CBY1, JMJD4, CHMP1A, COQ4, YDJC, ERCC1, FIS1, LEMD2, GET4, PTPN18, MED22,
NECAB3, ORAI3, CBX6, CITED4, NT5C, STUB1, ARF5, YIF1A, TMEM198, ACBD4, NAGLU, PEX39, SIVA1, ACBD3, CENPB, SLC39A3, FAAP20, SIGMAR1, TRIR, ZNF513, NRSN2, TMUB1, ACD, OGFOD3, C1QTNF4,
NDUFA11, VKORC1, TTC36, MUS81, CHCHD10, EIF6, ZNF688, RILP, HYI, TMEM175, DTX3, CAVIN3, GNA13, SLC33A2, ELP6, FAM234A, GLI4, TRIOBP, MARCHF2, PYCR3, SNX21, TRMT61A, TPGS1, TRADD, CST3

Transcription factor: ZNF580 (zinc finger protein 580)
